GO term: propionate-CoA ligase activity
Species: Aspergillus nidulans FGSC A4
Database: Gene Ontology annotations
Description: Catalysis of the reaction: ATP + propanoate + CoA = AMP + diphosphate + propanoyl-CoA.
Identifier: GO:0050218
Parent terms: is a short-chain fatty acid-CoA ligase activity
Aspect: molecular function
Evidence codes: IBA biological aspect of ancestor

Genes annotated directly (1):
- ANIA_05833 (acetate--CoA ligase pcsA): enables, IBA
